Organism: Homo sapiens
Source: Harmonizome dataset DisGeNET Gene-Disease Associations
Set type: disease
Association: gene-disease associations curated from genetic association studies
Measurement: genetic association by data aggregation from genome-wide association and other genetic association studies

Genes (55):
AIFM1, ALDH18A1, ALDH3A2, ALS2, APOE, AR, ARSA, ARX, BCAP31, CACNA1S, CLOCK, COL4A1, CPAP, DPYD, F5, FGFR1, FXYD1, GABRA3, IGFALS, IL4, IRF2BPL, KCNJ18, KCNT1, KRAS, LDB1,
LOC105371045, MC2R, MECP2, MRAP, MTHFR, NADK2, NHLRC2, NNT, PLP1, PMP22, PNKP, PRF1, PRPS1, PYCARD, RANBP2, REM1, RPE, SCT, SLC6A3, SOD1, SOST, STAR, TBCD, TFG, TNF,
TP63, TRAPPC2L, TXNRD2, TYMS, UCP2

Set: Quadriplegia
Link: https://www.disgenet.org/browser/0/1/0/C0034372
